Disease: Chronic ulcerative colitis
Species: Homo sapiens
Database: DisGeNET, all sources
UMLS: C2919828
Class: Disease or Syndrome

Score below 0.1, mostly text-mined (40):
CTNNB1 TP53 NR0B1 APC ARSA B2M CA2 SLC25A20 CAT CDKN2A NQO1 EYA4 IL2 LPA MPZ ENPP2 PIK3CA PIK3CB PIK3CD PIK3CG PMP22 POMC RELA SLC15A1 SYT1
TAC1 TACR1 CCDC6 SMG1 PLA2G15 ACAD8 ACSS2 SLC25A19 GORASP1 WNK1 ACCS IL33 SLCO6A1 GSTK1 H3P10
